Organism: Sus scrofa
Source: TISSUES (Jensen lab), knowledge channel; confidence from 1 to 5
Aspect: BrendaTissueOBO

Genes annotated directly (2):
- LOC396905 (acrosin inhibitor): confidence 4, UniProtKB-RC
- MSMB (microseminoprotein beta): confidence 4, UniProtKB-RC

Term: seminal plasma
The fluid portion of the semen, in which the spermatozoa are suspended.
Identifier: BTO:0001232
Parent terms: part of semen
